Transcription factor: DDX20 (DEAD-box helicase 20)
Species: Homo sapiens
Database: TFLink, small- and large-scale evidence

Targets (3488):
GATA1 RRP36 TJP3 GNG5 HSPA1A TAOK3 TIMM17B DDOST PURG ZC3H10 HEATR1 G0S2 SPICE1 IMMP1L DAAM1 MTRFR QSER1 ADAR ECT2 RPS10-NUDT3 TGOLN2 GNAI3 KCTD10 MRPL20 SP2
VPS29 FIP1L1 ARL15 NXT2 DESI1 BRAF RITA1 TMA7 KDM7A DAZAP2 TEX10 ERAP1 JMJD8 ZBTB7B TK1 SLC30A1 LSM4 ZNF300 ZNF622 CETN3 SH3GL1 THRB HAX1 ATP5F1E PRRG2
KDM6A PADI2 MPP2 SEH1L PSMB7 CCDC126 UBE2O FAM53C WHAMM TTC24 PHPT1 SEMA4F ZNF250 ASTN2 RASSF7 UBE2F-SCLY SNX32 FAM234B NOD1 NOL6 TXNDC16 AKIRIN2 SRGAP2C H2BC15 PPIL1
YIF1A ANXA1 PHF14 TRMT10C MAD2L1BP GYPB ALKBH8 ZBED11 DKKL1 STAT3 DHPS HNRNPC PRADC1 RBIS PRKACA FKSG62 DACT3 ADAM9 MARCHF6 POLR1D GUCD1 GPR21 HSP90AB1 OGG1 ZNF670-ZNF695
AIDA CRYZL1 MRPL18 RUMY2 RBM23 FCHSD2 TRMO LMO2 MARCHF7 GRK6 STPG1 CLPX SLC35A2 CDR2 MAPK9 PRKRIP1 ZBTB8B R3HDM2 ELF1 TUBAL3 TXNL4B CATSPERD RPL29 ATG9A STARD5
SNUPN ENSA BNIP1 ATXN7 ZNF628 ELOVL5 AZIN1 PHF5A SNX12 TRIM11 TAF1D STK17B MED29 PRRC2B PCSK4 RNF20 IL23A CHEK2 ENPP5 DUSP1 MLLT6 SHKBP1 TMEM41B FHIT SMIM20
BCL6 DCLRE1C TASP1 PROSER1 BRD8 ORC6 ACAP3 TAF2 NME7 CA11 CNNM2 RAB13 RPL12 FTL ATP6AP2 NAT16 ASPM MICALL2 NIPSNAP1 PSAT1 PRPF8 NENF HNRNPA1 MCM3 NFIL3
TTLL5 DYNLRB1 QNG1 RNF44 RAB39A ACTL6A LRP10 KNTC1 TRAF2 CTBS FLVCR1 MARF1 DNAJC8 PSMC3 HS2ST1 PPIH CHCHD3 RPL32 USP48 CSK PER2 MARCHF2 SLC25A19 YY1 ST6GALNAC1
ERGIC3 PMS1 GLA CSTF2T MIEF2 ARID4A H2AC20 LARS1 AP4B1 BPGM TMEM143 UGP2 ERICH1 USP9X HOMER2 KLK11 POLD4 ABHD16A NR2F6 BTBD19 HLTF ZCCHC17 TRIM7 COQ4 ATPAF2
BCL2L2 RPL35A PCYOX1L SETD3 UBE3B ACYP1 MACC1 APOL4 CLIC2 GIMD1 CYB5R5 SUOX ORC1 THUMPD3 GPR180 EIF2B5 STXBP5 UBFD1 PIGBOS1 MRPL28 FAM156A NCKAP5L TTC16 AGER REEP6
SRSF3 ZDHHC6 CEP95 DOHH IGF2BP3 SCAMP2 RNF181 COMMD3 CTSH BBS12 FBXO24 LRRC61 CELSR3 ACAD9 PEAK1 DNAAF6 EIF4A1 CCRL2 ZNF77 TRIM68 STARD3NL TRMT6 UMAD1 JMY SERINC5
DLG2 GPR146 FOXO3 PLEKHJ1 CZIB CDK17 VTI1A MPHOSPH9 LRRC45 EIF2B1 SEC11A MAK16 PLA2G15 C19orf53 RAB3A STAT1 PCDH10 FOXN2 ZSCAN9 VAMP1 SOD1 GRN MEAF6 PTCD2 SPRED2
FBXO31 HMGCS1 SRSF7 USP1 RNF13 ZFYVE16 NUDC WASF2 USP5 HEXIM2 NSL1 CDK16 GPBP1 EIF1AD CDC45 NFKBIB ARID3B TAF1B MBD6 PEMT ANTXR2 KRABD5 TMEM86A SEPHS2 SLC1A5
YJU2 PIK3C3 EMC9 ZNF280D SPAG7 AFG2A SMARCD2 EIF2B2 MFAP1 TMEM170A ZBTB6 RUNX3 IL4I1 CDK1 SERTAD2 FBXL9P KIF2C ESR2 POC1A UXT POLR3K PPOX CCDC167 SLC39A9 PCNP
STARD4 NLRP6 RRP9 TBCCD1 ASL SRGAP2 SYT12 TMEM94 ZNF394 AKR1D1 RPL10 ARAF VIRMA TBCB PRPF38B PISD CCAR2 NUTM1 COMMD3-BMI1 PRDM11 SACM1L ZNF695 HGS RPL15 RPL31
ADPRM TSEN15 PAXIP1 CCDC137 TMEM161B POP5 SEL1L SPC24 RBM42 ALG11 ATP5F1B YIF1B CPEB4 PARN LHFPL2 CEP89 ALOX12 RECQL CDK13 RAD54L RAB40B NCOA7 DNAJA3 PNPO IGF2BP1
ZNF599 TAF1C PBK LMCD1 CARHSP1 ARHGAP1 CRADD PCGF1 NKTR PXMP4 ABT1 MRPL52 ZNF547 CNOT1 NQO1 CTH CHCT1 BBS10 PDPK1 TMED1 RPS12 AURKB PSMB4 PRKRA CEP152
EIPR1 ZNRF1 SCAND3 LETM2 CANT1 ZNF473 SYT7 PKMYT1 ZNF184 FAM174C ZNF492 ZNF213 TNKS RCC2 ALDH4A1 SLC39A3 PTMS SPEG SPATA2 PEDS1 ARPC4-TTLL3 COQ6 CTNS NUP210 ZNF211
MFAP3 BRAP CRAT MORC2 ZC3H15 NIF3L1 ETFB ARIH1 RPL36A-HNRNPH2 SLC25A6 GPBP1L1 ATF6B ZNF680 ZNF556 YJU2B TULP2 APBA3 TPD52L2 FASTKD3 LMAN2L ZNF805 POMT2 EIF2B4 PDCD11 CORO7
SLC25A3 BRWD1 RAB5C PPP1R10 FUS DDX21 PCBP3 AKAP13 CHLSN ANKRD13C PXT1 DNAJB4 TMEM38A FTH1 CHCHD7 STX2 COQ2 DAZAP1 KDM1B OS9 RTBDN SFXN5 PARP12 BKGD SLC26A4
TMEM205 ARV1 CAMTA1 FBXO5 ZNF776 KIFBP LRATD1 C11orf21 BZW2 ATL2 ZNF44 SLFN5 CHAF1A RNF32 RNF6 PREPL KBTBD3 GINS2 AAAS SIN3A RAB21 PAAF1 CRIPT BNIP3L SNRPD2
ACTN3 TCN2 NUP155 CTPS1 GNA12 ATP5F1C MGRN1 PPIE CD2BP2 ZNF253 TESK1 CAGE1 OTX1 CENPU INO80C TPRG1L ATP6V1F HEMK1 HIBADH VARS2 RHEB MRPL22 ANP32B XRCC4 TRIM9
RPF2 SYCP2L NCK1 MAPK1IP1L SOCS5 EPC2 YES1 ZNF367 EDEM1 HSPB6 NPHS1 TRAPPC11 MICAL3 CCNI CSNK2B ZNF91 TMBIM6 S100A11 HBD PMS2 LZIC DEF8 RXFP4 ASF1B CSPP1
SACK1D MED8 HMGCR TTL PSMC6 UBE2Q2 SPATA1 AIM2 FOXO4 CDADC1 BRD2 AKAP8 RTN4RL2 HDDC2 NBPF1 FAM185A MBD4 ZNF649 ATP5MK FAR1 LRRC63 CTDSP1 ANKRD13A ZFYVE1 POU3F2
KATNAL1 RFC4 MKRN2 ZNF92 SAP30BP TMPPE TUBB4B TRAF7 MAP1LC3B SF1 CSNK1A1 SNRPA GPSM3 AFG2B TRIM69 ZNF543 NEDD1 IFI27L1 MIIP CENPM UBE2K ETF1 MITD1 POLR2A PCDHGA1
SLC25A35 ZNF584 GART ZNF397 SRF MCM6 ZDHHC24 RFWD3 RPL38 CA13 CDC27 SKIDA1 CIRBP RARS2 TTF2 AMD1 UBR4 TPRA1 ZMYND8 SCYL2 RNF41 PLEKHA4 BAIAP3 TRAIP DUSP19
USP49 TANGO2 PIDD1 TCERG1 LRRC37A3 CBX3 EEIG1 UBE2J2 RPS16 SND1 PMF1 BABAM1 CBFA2T3 NARF UBC ARID1A CREB3L4 JRKL MRPL16 RPS18 SFPQ AURKAIP1 PIGV VMP1 TREX2
RCSD1 ARPC4 FERRY3 NHLRC3 NTPCR SLC11A2 ETV5 C1orf174 TNRC6B PRPF40B ARMC1 MYNN CAMKMT TOP2B ZNF823 LY6E KDM6B OR51V1 HDAC1 DHODH RPS23 ZNF493 ARHGEF10 PPP1R3F RUVBL2
TAF7 GTPBP4 FH TMEM45A TNS1 WDTC1 LRIG2 CENPL ZNF646 KLHL20 TMC8 PICALM ZNF273 PDIA6 PARP3 BTG2 ZSCAN18 RSRC2 STIL TMEM248 GK5 ACO2 NOP53 SHC1 ATP5IF1
DHRSX KMT2D RNF113A HEY1 TSLIG2 NFYC C6orf89 PIAS1 SLFN14 CHD6 SMARCA2 STAG3 HMGN4 ERCC2 CUTA FAM117B RAPGEF2 M6PR CHRAC1 CTSC TRA2A LRIG1 NUBP1 INO80B-WBP1 EPHB4
CHI3L2 FKBP8 IER5 PJA2 TIMM10B TDG OPLAH PRAME SPOCD1 PWWP2A TMEM167B JUP ZNF875 SLC35B1 DIMT1 EP400P1 OTUB2 THAP3 ZNF93 MRPS23 HJURP NSMAF WARS1 TBX6 KBTBD4
AMPD3 HDAC6 PSENEN SLC25A44 DHRS7B ZNF431 ATP6V0A2 GOLT1B NFKBIE TXLNA MECOM FMNL3 RIN3 MRPS21 COX14 ACAA1 NAA60 ZNF101 NOP10 SELENOI ELAC2 CLTA NCEH1 NDUFB9 ANKRD50
TBC1D31 SIVA1 PPP3CB TMEM233 CENPQ PLIN3 ATF1 RHBDD1 SYVN1 TMEM91 CCDC124 CNOT4 CDKN2D WDR46 PAFAH1B2 IL1R1 ARF6 CHPT1 RP2 RELCH TTC32 H1-3 VPS54 GABPB2 LAPTM5
UBE2M CDK5R2 NUSAP1 IFT80 KAT6B GRPEL1 TYK2 NRAS NABP2 GATAD2A PRMT9 TLE2 STAG2 WDR82 SEC22B CCND3 PKLR GNAI2 MAP3K3 ENTPD7 AP2S1 RPS6KA5 TNPO3 SHPK CDCA2
ANKHD1-EIF4EBP3 CCDC15 MIA3 CDCA7 CYB5A WDR5B ZRANB3 EPOP DNAJC30 SBNO2 ZBTB48 HBP1 PAX9 BLOC1S3 CNOT3 SMG7 TLCD3B ISCA2 GIPC1 LRRC28 RPS29 MAP3K9 LMNB1 TLE3 NR3C1
DENND4A LSM14A CMPK1 SIX5 SCFD2 SLAIN2 PRRT1 CD59 PPP1R13L WDR25 CFAP144 NUP42 NACC1 CKAP2 PLAAT4 PLAG1 PNRC2 THADA G3BP1 MED30 PYGO2 DHCR7 ASF1A STRBP OXLD1
ZNF16 ACYP2 PDP2 PSMC5 XRCC3 SRSF6 NDUFS8 CLN3 TIMP1 TSACC TCF19 C2orf68 UTP11 CNTROB CLASP1 HSPA1L NF2 IMP4 KMT2A ZBTB22 SERBP1 BAZ1B ZNF430 HSPA8 MAPK1
CEP131 PCIF1 SNRPG EEF1AKMT3 ARL2-SNX15 PER1 TMEM160 C1QTNF6 ZNF682 GPC2 PPIL2 ETFRF1 ERCC1 MDM4 ZNF429 PBXIP1 ART4 ERV3-1 SLC26A2 TMEM60 ZNF12 HNRNPA3 ACOT8 MTFR2 ZNF672
TM4SF19 NCBP1 CCDC51 ZNF419 TRPT1 ERH GEMIN6 NOAZFP SDE2 PPM1G SLC25A28 CENPI STRIP2 PITX2 NAIF1 DDX18 TERF2IP MEPCE RAP2B SNAP29 ZNF674 ZNF671 UPRT CCDC12 HLA-DMA
FBXO11 MPND GDAP2 TUBA1B VEZT MSTO1 USE1 HNRNPD GMFG WASHC3 ZSCAN2 LOC402624 EBAG9 MAGT1 GXYLT2 UNK ZWILCH KLHDC1 PSMD11 CCNL2 SERINC1 NFYA DHCR24 RPS19 PNRC1
YDJC PIGN ZNF799 TIMMDC1 TOR4A SKIL SLC46A3 NPL LMBR1 MRPL54 LENG1 SF3B4 DNAJA1 LIX1L C16orf95 VWA7 RPL23 MAP3K12 CACYBP STT3A ACBD5 ARL5B RPLP0 SAP30 ACAT2
BCL2L13 GNS BECN1 EFCAB11 BAHCC1 DPH6 IFT46 U2SURP ARHGAP19 CLCN6 HIGD2A SESN2 MINDY2 METTL15 SAMD4B TOMM5 USP3 ZBTB7A FAM111B ACAP2 SLC35B2 EFCAB10 ELP4 HSF2 ATP6V1E1
UBR5 KDM4B AASDH PIM2 POLR3D REV3L C2CD2L KHDC4 KDM2B MTHFD1 TTBK2 ZNF837 BUB3 CLEC16A SLC34A1 ZBTB35 TNFAIP8 PCYOX1 BORCS6 GULP1 SLC20A1 SORT1 RAB8A PC GARNL3
ING3 RPF1 HSPA1B ZNF839 ADRM1 RNF121 DAPK3 GTPBP2 TNRC18 SIRT2 SLC25A37 MYLIP DERL3 MYL12A ARHGEF25 FUCA1 SECISBP2 HPS5 FAM117A NUDT13 CEP164 SNAPC5 DYNC1LI1 ID1 FASN
RFC2 SLC41A1 CCNF UBE2F TXN CDC123 SELENOT NKAIN4 DNAJC14 TRMT13 LYRM7 DSCR8 ZNF276 MTPN COPA ALG8 SLC24A1 GRB2 YPEL2 TNPO2 KLF1 TIMM9 UCP2 NPAT ARHGAP5
SELENOO FRRS1 PAFAH2 NUDT5 CIT RBM3 ECH1 C6orf62 UTP3 PPP1R35 OSBPL2 ERI3 KLHL22 METTL6 KHSRP SP1 SUPT6H SSR4 C2CD3 EPHA7 HNRNPH2 SEC24C PNKD VAMP8 HNRNPA0
FBXO30 ZNF346 DNAAF3 INTS4 ZNF117 C11orf71 VPS39 SETD4 PYCR2 UNG GTF2IRD1 SAE1 HMBS DEAF1 TCF3 HERC1 NBPF12 PCNT COG4 WIPI1 NCLN MRTFA MTF2 HSD17B10 CCDC91
H2BC17 FZD1 EHBP1 HSD17B8 CC2D2A UBALD1 POU2F1 TBC1D22A PIGL AURKA GNAZ OCIAD2 MAML1 ITPRIP AGO1 MTRF1L AQP8 TMEM50A PTPRF ANKS3 PRR3 PQBP1 BAZ2A TNIP1 RAP1B
RABGGTB GSTZ1 COX5B EIF5B ARL8B IMPACT NDUFV3 HERC3 PGAP2 EXPH5 STK11IP EPS15 THAP7 ZC3H11A SHARPIN PRPF38A ZFP92 HAUS6 MSMO1 UTP6 ZNF668 SOD2 AP5Z1 HMGN5 PGBD4
POM121C EBP CREBRF UFSP1 OOSP4A TROAP PCLAF GANAB ESYT1 GBF1 NSMCE1 DDX31 TEDC1 DNMT3A PURB STX5 HESX1 ETV6 RPS6 LZTFL1 ZNF277 DAP OAZ1 IER5L RPS14
OIP5 OXA1L TMSB4X AASDHPPT MDN1 GPN2 GTSF1 PIGW TOGARAM1 RNF26 CFAP36 RRBP1 GLB1 TIGD3 SLX4IP GGH ATR G6PD MSANTD4 MORF4L2 EFHC1 PRSS16 AHI1 RIPOR3 SH3YL1
BMPR2 UBLCP1 ZSWIM3 HSD17B11 ZNF732 TAF1A FLII ERC2 IRF2BP1 ZNF654 DNAJB5 C19orf44 ZBED6 C19orf38 NOP16 MID1IP1 PIN1 SORBS2 PPP1R15B R3HDM1 POLR1G MBOAT2 TAF11 LLPH MYH14
AGFG2 PTMA PPFIA3 SUPV3L1 GADD45B ZNRF2 FKBP1B CTDNEP1 MEIS2 VMAC ARMH1 METTL23 ATM TRIM6-TRIM34 ARFGEF2 FAM76B DCAF7 CIP2A UBE2I DDX19B FARSA THAP1 NCBP2AS2 FCHO1 TRIOBP
ZNF417 RBBP5 EXOSC9 ZNF726 UBAP2 C19orf25 ATP13A4 ZCCHC24 ATP5PD PANK3 MCM9 RND2 GMEB2 SUN2 RND1 ZBTB5 ZNF772 BTD ADAMTS14 CPD PCED1B WDR6 CEBPG EIF3H RPS8
MARCHF3 ZRANB2 PHLDB1 C5orf34 TOB1 RPS15A CCNT1 AFMID SUMF2 CARS2 ZNFX1 ETV1 PTGES3 RGL2 AFF1 SELENOF FANCB NAA35 IBA57 WASF3 BEST1 ZNF775 PSMB1 LMAN2 NMNAT1
RPL27 ZNF710 FBXW2 PPP1R7 CALR3 ACTR1A PMEL C22orf39 ELOF1 ZDHHC5 VCP ZNF678 ZDHHC13 GGCX DNAL4 MSL3 HMMR GTF2E1 AARS2 TCEANC CCT6B TSC1 ADSL WNK4 FBXL6
ZNF324B TBX18 DYRK1A C2orf92 JPT1 ZNF384 LRRC41 RAP2A BAK1 RBM8A ZNF681 TMEM87A DDX19A RNF208 C12orf60 DRAP1 N4BP2L2 ARRDC4 PRPF40A TECPR1 RBM39 ALDH1A2 UBXN6 EIF2AK3 BCAS3
TPM1 CHD2 HINFP KLHL25 DCTN4 CNPY2 MGAT2 CDC6 PCNX3 CD80 THAP5 UQCRH BHLHE40 POLR3A GFI1B TMEM126A FUT8 BMPR1A KAT7 DNHD1 SEC14L1 KRT18 CDK2AP2 KDM5C EGF
C12orf43 SLC6A19 SRRM2 ANGEL2 ZFP91-CNTF LY96 NPHP4 RPS6KC1 TMEM184C SMC2 RPS17 ACTG1 SUCO RERE NDUFA2 NABP1 RNF225 ZNF630 BLOC1S2 THOP1 GHITM MAP3K14 OCEL1 KIFC1 FAM120AOS
ARL6IP6 SRGAP3 ZNF653 RRAGC TRAPPC6B DDX11 AAMP ACSL6 SSX3 NDUFB3 CDKL5 AEN PPP6R1 ANKRD11 HGH1 CIRSR CXCL2 MAMDC4 SYF2 RPUSD3 MRPS12 SCO1 TBL1X TBCE GOPC
ALKBH7 TMCO1 NUP62 SFXN3 CDV3 MEX3D EOGT MED22 CROT ZNF416 THAP8 MTRR S100PBP IL32 H2BC4 ARHGAP4 PGD ELOC DCAF4 DCAKD TRMU POLG2 ZC3HC1 DERL1 RCL1
C3 UMPS PDE6D GRK5 C3orf18 MEF2D GNL3L FBL FMC1 RHPN1 GPR108 H2AC6 HSPA5 IZUMO1 TRIM25 ACP6 CCDC28A-AS1 GTF2H1 POLR1A MCCC2 MAST4 SMYD3 GGPS1 PAIP2B CHD8
RCC1 DECR2 DPP3 SARNP GFM2 NDUFAF4 SLC26A8 SPAG9 PRMT2IP INTS3 KIF14 LMO4 HIVEP1 GSTA4 ZNF774 RANBP2 GLRX5 H2BC5 ZNF134 MNX1 PCP4L1 COPG2 ARHGEF37 TM9SF4 YWHAQ
H2AZ1 PGPEP1 TNIK DHX29 SGO2 GUK1 RUMY1 PDCL FANCM MRPS18B RRM2 PRKCG C19orf48P PIK3R3 ZKSCAN5 RMI1 PCSK6 RSBN1L NRDC RAB5A MECR HOXB9 ORMDL2 ACTB TMEM14B
GLS LNX2 LMTK3 MCM8 ZNF555 COQ8A SPRYD3 STK40 ANKZF1 NEK8 MANBAL B9D1 AGGF1 HSPH1 TAF12 HSCB MECP2 CLHC1 ATF6 NCK2 HEXIM1 C5orf22 TTC13 MRPS18A TRIM32
SLC7A7 DNAAF8 H3C1 UBA6 DMWD TESK2 NUBP2 ATP8B3 ANKRD54 H2AC12 ZNF791 ZKSCAN4 SPRY4 PDIA4 RAP2C IRF2BP2 TICRR METTL14 KYAT3 RNF34 DCUN1D4 H4C1 CXXC1 ATP8A1 RPS7
METTL1 TNFSF9 CCDC47 DGKA RIMOC1 ROGDI H2AZ2 FKBP5 WBP4 LEPROT EXO1 SPTA1 TSPOAP1 CCT6A FZD9 WDR45 MAMSTR RSPH1 EXOC3L1 DEXI ZNF436 TAF1 TRPM4 RBMXL1 DYRK1B
ABL1 ALKBH1 CEP57 SMIM30 SNRNP200 TOMM40 DHX38 TRIM45 HAT1 TLE4 MFN1 E2F6 METTL25B BCL10 USP10 HDGFL2 ZBTB20 STX10 MBNL1 CEP192 NFIX PPP6R3 RAN ESS2 B3GAT3
UBL5 ORC3 CSKMT ZCWPW1 APAF1 TIAM1 MTBP WDFY3 SRGAP1 MFSD11 LRR1 OSBP USF3 SESN1 CYLD PPM1K KCTD2 PRR13 CREB3L2 FAAP24 ZNF574 GAR1 IVNS1ABP COA4 SPRING
MYC CLCC1 TRAPPC1 EPB41 PEF1 NPC2 LIN37 GSE1 MANF MZF1 RFX2 JUND DDX42 SMIM7 MYH9 SPSB3 FANCI IPO7 CPXM2 KLHL24 POLDIP3 KIAA2013 MUC1 CKS2 ERI1
UFL1 SEC61G CKAP2L RTRAF TSPAN31 MICU1 NBR1 CEP20 CAT TRAPPC2B PTK2B CLIC1 GALNT18 ERAL1 HNRNPUL2 LIN28A ZNF8 FAM161A USP8 NDUFS3 ZC3H6 C11orf98 SLC30A5 SOCS2 TPRKB
RABGAP1 ADCYAP1 UACA TRIB3 YWHAZ PPP2R1A NCAPD2 PNN TRMT2A TAF13 MKRN3 STAT2 TOP2A MPZL1 PLCXD1 SON ACTR2 LSM10 XXYLT1 DNAI7 ELOVL6 STK11 YPEL5 MRPL19 CCDC136
STT3B ISY1 VCF2 TMEM8B LRRC56 DCTN2 CTDSPL2 TMEM256 NFATC2IP SLC30A6 SF3B5 MATCAP1 C12orf57 FLAD1 HMBOX1 HEPH PLCL1 TMEM140 DRC12 KLF6 MRPL13 ZNF18 EPHB3 ATPSCKMT OSBPL3
FMO4 HDIP1 KAT5 NUMB LRRC74B KMT5C CCM2 AP3D1 SRP19 PPP2R5D GLO1 BCLAF1 CGGBP1 ADAD2 ZNF627 MGAT5 RPL41 CENPK ANKRD16 KCNK1 ZMYM2 MTERF2 GALNT9 TRAFD1 NUP107
EID1 AXDND1 C7orf57 BLOC1S1 PARK7 HMGA1 RFC5 DCTN3 ESRRA ZNF343 BLTP2 TTC23 LMTK2 ZNF597 NUFIP2 SPI1 BMF TWNK WDR3 SUPT7L NME1 ABHD17B DYNLT4 POLR2K PRR11
TRIB1 H6PD PTBP1 TMEM183A LSR CDIPT GTPBP1 ONECUT2 B3GALT4 MCOLN1 SPTLC1 ZNF441 ZNF718 CRYBG2 PJVK COPS2 HNRNPAB BRCA1 ZNF460 ARID4B HDAC11 TWF2 INO80B SOX12 DDIT4
HTT LYN MED20 GID4 ZNF200 IVD CDS2 DPY19L3 IL6ST COQ8B NR2F2 CHAC1 VCPIP1 NR2C2 PABPN1 FAM124B RHOBTB3 ANP32E GET3 MAPKAPK3 MKKS SLC39A7 KPNA2 ANP32A FOXA3
ZNF274 PASK XAB2 ZNF512 SLC4A1AP HNRNPR CDC42SE1 SAP130 HERPUD1 MAU2 PDXP NAA10 KIF20A USP15 RPP14 ELAVL1 STK26 SMIM26 TULP3 CFAP107 C17orf75 AKAP17A RPL17-C18orf32 POLRMT KLHL6
HBG2 TMEM70 NAB2 SLC25A42 PUSL1 HJV GET4 CAPZA1 CDC42BPG ELP5 C1RL MRPL43 ALDH6A1 STIM1 SH2D2A TPRN RAD51AP1 DIS3 ZNF442 CDK5RAP1 WDR37 FYN VAMP4 NAP1L6P ZNF138
TENT5B GPR155 C19orf81 PIGF OGFOD1 RFX1 ORAI3 RBM10 NCBP2 CFAP20 NUCB2 SRGN TFR2 PANK2 RPAP3 B4GALT5 MIGA2 HABP4 S100Z MRTO4 ALOXE3 ZBTB43 CHD1 BMAL1 COX6B1
NGRN TARBP2 RPLP1 VRK3 SDR39U1 SLC43A3 PTTG1 IRX2 MAP3K10 ZNF100 CD69 TRAPPC9 SPINT2 RPL37 MED18 ARL13B PPP1R14B LTN1 PEX13 ZFYVE9 HNRNPU KDM4D YWHAG ZSWIM4 NOP58
RFX3 FGF7 MAP3K4 NIPAL3 ZFYVE21 LTV1 SMARCAD1 TMEM33 IP6K1 POLR1B DTD1 HINT2 RPL9 FER APOA2 ATP5MC1 NEMP1 ZNF789 ADGRF3 WBP11 BRIP1 FOXO1 TSSK3 PPIP5K2 KATNIP
SUPT5H ADARB1 PTRH1 IFTAP EHD4 DDX24 DPH7 ZNF519 DAPK2 CCZ1 ZNF736 ZWINT SPATC1L TFCP2 PGP UNC45A UHMK1 KIF22 FAM76A ZSCAN25 ARMH4 DSCR4 FBH1 PIGA ABHD5
WRNIP1 APLP2 NPRL3 CCDC121 TRIM4 DCAF17 ADCY7 HTATSF1 CWC25 FNBP4 CYBRD1 PDE7A RPE PPP1R9B TIMM8B ZFTRAF1 BTG1 NSUN6 WDR1 FMN1 LMBR1L FDXR MCEE HOMEZ VPS52
MXD1 NUP98 MICALL1 RPL5 BCL2L1 B9D2 ARRDC3 MTFR1 DVL2 NRXN2 UQCC6 RPUSD2 SBNO1 CD70 VMA22 JPT2 IGSF9B STRAP RAB5B ARL4A EFHB H2AJ FOXK2 ZNF552 ARID2
CDKN3 XRN2 POU5F1 CEP85 ORMDL1 TSPAN15 TARS1 MUS81 RINT1 DDX49 ALKBH5 MVD TWF1 ZFP62 PER3 TDRKH ARL6IP1 PFKM CDC20 HAPSTR1 PIBF1 POLD2 YIPF3 MEMO1 GPR158
WDR55 HRAS TRIM35 UBE2B XPOT CTTNBP2NL CCDC71L NDUFAF8 ZNF684 BMP6 UTP18 PSMB3 FASTKD4 ZNF687 RTN4 MXD4 TRAP1 MTMR4 PUM3 DNAJB9 ZBTB3 BTF3 SLC39A1 ABCC5 IKZF4
LRCH4 RIOK1 ACTR1B CYB5B CHTF18 EDA ATP2B4 RPLP2 INCENP HACL2 KCNJ6 BOLA1 VBP1 SEC31A SUN1 UBE2C ZMPSTE24 ELMO2 SZT2 POLE RBM27 CISH ZNF195 RPS15 HNRNPL
TRDMT1 MMUT NDUFB11 RHBDL1 OGDH DBT WDR74 MYBL1 PSMD12 GTF3C5 RNF4 CDHR2 TRIP10 ANKRD65 PGAP4 JMJD6 MLH1 RHOT1 RNF5 KCTD3 IBTK AARS1 CCT7 ZDHHC9 NACA
STX7 APPL1 FZD4 TFE3 GOLGA3 ACTN2 ZNF106 TOMM7 RDH13 ZBTB37 CALM3 TMEM97 ANKRD34A LEPROTL1 MROH1 ZMYM5 XBP1 SRP14 PBX3 OBSL1 CBX8 JUNB LMOD1 VDAC2 TTC1
GBA1 H2AX ERG28 LAPTM4A KATNAL2 HUS1B ARMC6 SIRT4 SPAG8 RWDD4 MTG2 CDKL3 MON1B ERBB2 MPHOSPH8 FAM174B CFAP410 ITGA7 CDC23 UBE2T OXR1 ATP6V1C1 DPH2 METTL13 DCP2
WDR48 CLN8 MEGF9 NAT10 PGAM5 RBFOX2 KCTD9 AP4M1 KIF20B INIP CKS1B CDK19 TELO2 GYS1 NAXD EARS2 SDF2L1 KLRG1 EPM2AIP1 BAD TRUB2 GTPBP3 USP28 WDR89 BSCL2
SEC23B AIFM1 PAK1IP1 RPAIN H2AC11 DXO SCFD1 MRPL1 ZDHHC12 GCN1 CEP350 CASS4 STAMBP CDCA8 MRPS15 MOSPD2 ZNF425 USP6NL SDSL STOM PRRC2A TASOR2 SERINC3 SNRPD3 MGAT1
SLC19A2 PPP3CA TMEM165 MRPL48 MTOR PEX16 CERS6 ANKMY2 ZNF366 OTULINL ZSCAN20 PCNA SMAD2 OTUD5 IGFLR1 CWC15 LPXN UFD1 RPL21 ABHD2 SHOC2 PSME3 RPL36A SPACA6 MPPE1
PODXL2 SGTA DELE1 HOXB2 SSBP3 GIN1 HYCC2 L3MBTL2 PRKCZ FZD7 PGK2 KLHDC10 CCNB1IP1 CERS2 ENO1 NFE2 TTI2 PIGT LARP4B PCDH12 RPL13A PLEKHG2 VPS35 DDX59 FAM149B1
ZBED1 ILF2 GLTP C19orf73 KRT8 PXMP2 TYW1B ATP6AP1L RTTN EFNB2 SRM ATP13A1 RBL2 GTF2IRD2B KANTR KANSL1 EEF2K ZNF17 MYH10 NUP214 CEP85L COPE EXOC4 PPP2R5A CRKL
KMT5A CBLB PBX2 DCHS1 GDF15 SLC38A12 UBA2 PLCG1 AMER1 MED19 HYKK SP4 CENPN ZFP91 PPM1B RAB6A CREM HNRNPUL1 AMOT GNG4 RGS9BP CEP68 ARFGAP2 EIF4B VANGL1
GOLGA4 POLR3GL DOLPP1 TAF6L ASB7 NOL8 GAB3 ARL8A ZBTB4 TRIR PIP4K2B ZNF407 ZNF714 TPX2 RPL6 ZAR1L NOA1 PRMT5 H3-3A C20orf202 TOMM40L PDAP1 MRPL37 NDUFS5 RNFT2
TMEM167A MTIF2 KDM4A ABCA7 CRHR1 PRDX1 TIPE1 NDUFB5 LIN52 SDHD CPQ HSP90B1 AJUBA TBP FRS3 DAND5 ELF4 SYDE2 KCNAB2 CCDC25 BANF1 FKBP14 ADNP STAM HRC
LTAP1 UTP25 RRAS RNF10 CCNK SGMS1 POC5 VEZF1 HNRNPK KMT2E ADAMTS6 TSPAN3 AGPAT1 MRPL47 LMF2 H2BC11 GORAB CITED4 NUDT2 SSR3 NET1 GOLIM4 BTF3L4 GTF3C1 TMEM263
TSLIG1 ZNF263 NELFE HDAC4 KCTD7 MMAB DLG4 ZNF564 OSGEP PIH1D2 PDK2 KANSL3 ITK ZSCAN31 OXSR1 PARS2 WBP1L EDEM3 ZNF280A CASP10 COPZ1 DTYMK HECTD3 PITPNM1 N4BP2
NONO ISOC2 UVRAG UBXN10 KPNB1 VAMP7 FDFT1 SERPINI1 NOLC1 CCNB2 C6orf52 SYNGR4 TSLIG3C ZNF865 SRSF11 H1-4 AKT1S1 VEPH1 EEA1 ATF7IP2 E2F3 MROH8 DGCR8 UQCC1 MYCBP
FKBPL ZNF572 RAB3D ANKRD17 RBM48 TDP1 GYPE E2F1 LCMT1 WFS1 PHC1 ZNF326 IGLV6-57 ANAPC5 PTCD3 RPL11 CDC73 PITHD1 ADORA3 IARS1 EIF5 YBX1 TMEM242 ME2 WDR81
AP1AR HTD2 B2M RBM4B DDX6 DNAI3 NUP62CL MEX3C ST8SIA6 IFT27 NUCB1 HAUS7 TSTD2 BLM CFAP184 KANK3 CCDC82 INTS7 BBIP1 LLGL1 SEC22C ST7 NECTIN2 RPL19 PHB2
GDF11 GNL1 SPTBN2 SMIM12 ZNF669 LNP1 HARS2 PCBP2 COPS7B ZFP41 WSB1 EEF1A1 H2BC12 DET1 CREBL2 TBC1D10B HACD2 ING4 NUPR1 CAP1 MAN2A2 CDC25A SH2B3 CDC25C CELF3
MYD88 NRL RPS19BP1 SLF2 TYW2 DOC2A ANO8 RPA2 YKT6 GLG1 KIF1B TSPAN33 NSUN4 GPRC5B TMEM209 KLHL28 MACO1 GRIPAP1 ACTR3 HYOU1 PRDX5 IST1 ZC2HC1C BUD31 ZNF724
GDI2 TMEM186 AAMDC WDR62 ERCC3 ARL16 SPDYC GFPT1 EGLN2 MRPL30 TMEM218 MTHFD2 UBALD2 ZFAND2A CDK5RAP3 NKAPD1 RPL22L1 NXT1 MPV17L2 FAM216A TXNIP RHOF BRI3 CALU TMCC2
ASPH GPR137 GOT1 ZC3H4 NCSTN PET100 NMT1 RPSA COX20 BRSK1 SSX1 EIF2S3 SETD5 RPL13 MAPK14 PAK4 TRAPPC14 COG3 SAMD9L PSTPIP2 LAMTOR4 SSMEM1 TMEM259 PDZD7 TDP2
PSME3IP1 PGK1 HAVCR2 PTPA MCM5 ZBTB32 DGLUCY LENG8 C1orf74 MRPL51 DHX33 UBA5 MSH5 PWP1 SASS6 TIMM17A TET1 H2BC13 FNDC3B LRIF1 UTP23 XPO1 AOC1 MTF1 ZNF548
NLGN2 DORIP1 WDCP CDKL4 ANKRD23 NUDCD2 BAG4 PCBP1 AP2A1 FRMD5 GATAD2B C6orf47 RSL1D1 EEF1G CENPX PSMD9 ARHGAP33 LBHD1 MTR ATXN1L HIP1 CCDC194 HPCAL4 BCAS2 MBIP
ING1 USF1 APMAP GTPBP6 AKAP8L CENPF ARIH2 PRR7 VASP SRP72 CACNA1G ACSL3 CENPA BAIAP2 H1-5 KANSL2 PNKP H2AC4 KLK12 TYW1 RPS9 COQ7 COX6A1 TMEM256-PLSCR3 GANC
H2AC21 COPS3 CNNM3 HCCS RBM25 AGRN OGT EML2 ICAM5 ACVRL1 TARDBP LIG3 NGDN RAB11A CCDC61 HOXC13 TMX2 DDX39B TP53BP1 LDLR RPL34 BCAT2 VILL ZNF691 F2RL3
AIRIM DDX5 HOOK2 ZBED5 ACADM NOL11 CDCA3 ZNF169 USP22 SLC35F2 CS RAB4B SDHAF1 MAPK8IP3 GNAS HEATR5A ELK1 APTX CD52 SACK1A MRPL4 RGS5 SLC2A8 ALKBH6 UBXN4
ZSCAN12 FOLR3 NR4A2 DCBLD2 ATF7 COPS7A EME1 SCN9A NASP TRIM63 SAMTOR NCOA2 RCN2 SRSF1 TARS2 KIF11 FZD2 ZNF449 TCEA1 BRPF3 LCA5 TRIM8 CCHCR1 SNRPE SLC15A4
MRPS10 CCNG1 LRSAM1 TMTC4 WDR76 PSMB10 APEX1 C11orf68 SETD1B SLC8B1 CCDC116 SCLY RAB40C TCP1 NDE1 MCFD2 IER2 IRX2-DT PKN2 CCDC22 ZC3H7A FGD6 ZNF311 RUVBL1 GUCY1B1
MAF1 SCAI NEU1 GCDH ITSN1 BCAS4 ZNF626 PPFIBP1 ZW10 SLC7A11 STRIP1 TBX2 PSMA5 NUDT16 PPP1R15A SLC38A10 PIK3R1 BMP2K MYL6B NFE2L1 RNF167 ARRB2 EAF1 MIS12 OLA1
TIMM44 RUNX1T1 INHBE GPKOW MED25 ZNF75D MSH2 GATM ZNF443 NAPEPLD TMEM208 BFAR WDR75 ABCA8 EMP3 ZNF428 DIAPH3 ATP6AP1 UHRF1 RPL36AL RALB POLR2I ARL2 HDAC8 CUL7
C1GALT1C1 STRN3 OSGEPL1 TEPSIN RALGPS1 CLSPN RPL8 NDUFA11 IPO4 MR1 PCF11 ENOPH1 TPCN1 NUS1 EIF1 DPAGT1 SKA2 ATP1B3 HS3ST3B1 RECQL5 EDF1 ARFIP2 C11orf65 LGALS3BP OCA2
PKIB ATP6V0A1 TRIM24 PKM IRS2 PBLD COL5A1 GAS2 CCN1 PRRT3 VIPR1 RBBP4 PRKD2 ATOX1 PCYT1A DDR1 RPL7A MAPK7 SMIM15 MAP3K11 NDUFAB1 HIRA RPL17 HMGB2 SPC25
CPNE2 TRIM67 GPANK1 EXOSC2 COX16 TSPYL4 BAG6 TAL1 RMI2 HIF1AN CCZ1B CYP2R1 INPP5B SLC27A1 RBM15 NR3C2 MAP2K1 MCM7 ZNF518A TADA2B GTF2H4 ZNF563 PPP2R5E ENOX2 MTX1
ZNF738 RAB34 AUNIP CCDC146 SNRNP40 CNTRL KATNB1 XIAP THAP9 RAB11B SRFBP1 ZNF670 MORC3 ANKS1A NAPRT ANAPC15 CFAP43 ZNF788P SKP2 ACVR2A MLLT1 C14orf93 SAC3D1 FAM32A TRAPPC6A
EMC7 POLB NUP54 MCEMP1 SLU7 MTMR14 CALM1 PABPC1 STARD7 NOSIP DROSHA LINS1 ZGRF1 ZFYVE27 ATF7-NPFF BSDC1 CIC PHTF2 F11R NUDCD3 ACTMAP FBXL12 RGMB IL11RA DCTPP1
PIGM C10orf143 SCAF1 BRK1 TFB1M GCSH RD3L PSKH1 RABL3 H1-2 ADAMTS4 TUSC2 CSE1L PROSER3 GOLPH3L ACTN1 LMNTD2 RBMX PAN2 ANXA4 PATL2 DDX39A HMGB1 CANX FAM114A2
ANAPC10 CENPP KCTD5 CRY2 ECSIT ARHGEF9 DUSP10 RIOK2 RFPL4B HES1 ZNF709 DRC10 PSRC1 ACOX1 FLYWCH2 CNOT7 CACNA1F ZNF721 KMO UBP1 ZSWIM1 SAMM50 FBRS BICRA CHCHD2
ABCB8 VCL DCLRE1B EXT1 DDIT3 GPR137C GGCT DBF4B PTPN12 PTPN1 SSBP1 ZBTB11 GNL3 CITED2 DIXDC1 KCTD20 EMG1 EPOR WAS TADA3 MDC1 OTUD6B COTL1 PIP4P1 RSPRY1
TUBB TINF2 C3orf86P FXR2 TENT2 FIMP1 C8orf33 SRPK1 NAGLU DSN1 ODR4 SPTBN4 ADAMTSL5 OGA CAND1 NLK SREBF2 PRC1 TOM1L2 H2BC21 TPR ATF2 ARFGAP1 LBR ZNF85
DERL2 PPIA SCAP LAMTOR1 PRKAB1 PLEKHA8 GTF2A1 ADAM8 INTS14 DUSP7 GCNT2 ZNF217 EPS8 CBX5 METTL21A ATP6V1G2-DDX39B PIP5KL1 QPCTL XRCC2 NAT9 JARID2 GLCCI1 PAF1 GRPEL2 CLSTN3
NOC3L MICB RPN2 PIGS DNAAF5 ZMAT2 C11orf24 FBXL14 DNAJC27 CLTC TMEM161A PI4K2A CSTF1 TLE6 ZNF587 MRPL27 AP3M2 BTN2A2 NRSN2 TMEM126B CEP44 STAT5B DCUN1D5 PEDS1-UBE2V1 NGLY1
C21orf58 MED27 NUCKS1 ZNF335 FKBP3 NUDT6 TBC1D17 SLC17A7 RSPH4A C14orf119 MAEA NUDT21 VPS4B KCNH2 ZNF267 CHUK ARVCF ID2 PHF19 P4HB SEC62 CALM2 TTC21B E2F4 CNPY3
MEAK7 SP3 TTC9C MAGI3 ZNF408 GSK3B RIOK3 ZNF587B TRAPPC12 HNRNPUL2-BSCL2 IMMT SUCLA2 MINDY3 MORN5 SAXO6 ANKRD27 RBM14 TOR1AIP2 TIMM10 TRIM41 SLC25A11 PNISR RPL18A OPN1SW CCDC159
PSMC3IP IWS1 MCRS1 CALR DDX23 DARS2 UBR7 NEK2 PELP1 ZNF141 SYNCRIP FBXO17 ST3GAL3 PKNOX1 ORC2 KAZALD1 CWF19L2 IFT122 PEX1 LAS1L PACSIN2 TCAF1 RPS3A SLC52A2 ITPKC
RBP5 PPP2R2D C1orf52 TMEM247 TMEM53 EPHA4 CFAP299 SARS2 MAP4 ZSCAN32 RPS27 ZNHIT6 MLEC SLC18B1 LHX3 TRAPPC2 EEIG2 MRPL17 SWSAP1 ABHD8 MTMR12 DBP ZKSCAN8 THOC2 KHDRBS1
CETN2 CDK5RAP2 COX8A FRYL SRSF4 KIAA0586 CAPSL EBI3 GLCE BTK NUDT9 YARS1 RBBP7 SGO1 TMEM164 UBE2S PLEKHB2 TMEM9 SUFU SYNGAP1 USP16 DTL TMUB2 ANKHD1 PLPBP
AIMP2 BAP18 DLGAP5 RHAG AK2 CCDC85C DDA1 PLEKHH2 NME2 CDC37 PHF1 OR6N1 APLP1 GMEB1 ACSM3 RDH10 ZNF174 CYB561A3 MBTD1 KRT10-AS1 MED17 PSPH DNM2 SETDB2 COL6A5
SF3B3 MPRIP DZIP3 H1-0 CBX2 CYSRT1 ARPC3 STAP2 SNRNP25 GALK2 DMAC2 AKR1A1 ZNF143 GON7 DDX50 PDLIM5 ZNF613 LRG1 AKTIP ITFG2 BBX YTHDF2 PAXBP1 TAX1BP1 TRAPPC4
COA6 GSR MSH4 SDF2 CCDC8 NNMT CDKAL1 ZNF280B AGPAT4 NECAP2 ARHGAP18 SLC25A25 FICD CA8 IDI1 DOCK4 PIH1D1 KLHL12 MRPS16 PNPLA8 RPL39 ZNF609 ESCO2 ZFAND6 RPUSD1
TATDN3 DDX10 MAT2A TOMM70 CCDC28A MFSD12 KDM1A MAP3K13 DCAF11 RHCE NSDHL SNAI1 MAGI1 ZBTB18 TUBG2 BLZF1 P3H3 LSM1 TRIM6 CREB3L3 SNAPC4 C9orf85 SPTLC2 PFDN6 TRMT112
EGR1 H2BC14 GABARAPL2 MVK UROD VPS26B CTCFL RPS10 TCF15 DRC3 SAP30L ZNF66 EVI5L MOSPD3 SDAD1 CYBC1 POLM KIF18B GMNN SAT1 ALPK2 DYNC2I2 MED7 SLC3A2 ANKRD39
MYL11 VWA5A BUD23 PPIL3 TFPT CYTH2 CCT3 RAB27A DAXX HYCC1 ATP7B MCU CHST2 PLA2G6 CENPH CFAP221 FDPS SCRN3 FUZ HACL1 CCNG2 NKIRAS1 STIP1 DCAF15 PRMT1
FAM222B SPG7 HNRNPLL KCNAB1 LEPR CEP120 GOLGB1 WBP1 TRIM17 RBM4 PITRM1 AMN1 KIN
